Organism: Arabidopsis thaliana
Source: Plant Cistrome DAP-seq (O'Malley et al. 2016)
Assay: DAP-seq on PCR-amplified, unmethylated leaf genomic DNA
Peaks: 5764
Target rule: peak summit from 1,000 bp upstream to 200 bp downstream of the gene start

Genes with a peak near their start (1970):
AT1G73885, SD3, AT1G75370, SYN3, AT3G08960, JKD, CYP79A4P, OFP6, AT1G29630, AT2G33660, AT4G28310, LGT8, AT4G16790, BGAL10, AT5G43530, GSTF7, ACBP3, VPS60.1, ABCG7, AT3G06890, AT1G12423, PGSIP6, AT4G01023, AT4G34415, AT4G32820,
UBC4, RHS19, AT5G08110, AT4G11690, E13L3, AT5G49960, AT3G29580, AT1G04910, AT3G26990, AT2G43730, AT3G28720, ABCF4, AT3G26110, AtkdsA1, AT5G64505, HBP1, AT1G28100, AT5G14560, AT3G57730, XBAT33, ML1, AT5G18550, AT4G10596, AT4G05632, AT4G19830,
PQL3, AT5G15400, AT2G15110, AT3G60897, AMT1;2, AT1G48970, AT5G40460, AT2G33180, DEL3, SCPL49, DREB19, AT5G42635, AT3G12390, AT2G30780, AT5G35066, PUX4, GPT, BCAT3, AT1G33890, PWP2, AT3G50674, AT5G45530, AT3G10880, AT2G14760, AT5G04320,
GRF11, CRR22, RGP4, AT4G29390, PLMT, AT1G34110, AT1G24610, AT5G34930, WRKY45, AT1G13410, HAM1, AT4G30872, AT2G47844, AT1G53460, AT5G14850, XLG2, AT4G31230, rps15ae, ALB4, RLK4, EXO70E2, AT5G41140, AT2G01010, AT1G33900, AT2G01021,
AT3G32150, GATA16, AT3G09250, PUM1, AT3G23260, AT5G55460, AT3G25270, AT3G12320, WHY1, AT4G18250, AT5G58610, AT1G74620, MIR398b, AT1G79080, RUB3, AT3G61320, FLA17, AT3G28958, AT2G46580, TAF4B, AT3G51570, AT5G12980, RABG3B, AT5G05890, AGP9,
AT2G26440, AT4G21780, AT3G12590, AT1G12080, TBL1, ACL, MUB5, EMB1270, AT5G39410, AT1G54680, TBL26, AT3G12540, AT5G07842, AT3G12420, GC1, RAD54, AT1G15180, WAKL1, AT5G17470, PP2C74, AT5G15820, SOBER1, CMT3, AT2G28105, AT3G47890,
BST1, AT5G65360, MSH3, AT5G05330, AT2G20930, AT4G14342, AT5G19350, ATK1, AT1G26540, CRF5, BSU1, AT5G11240, AT4G12825, AT1G14686, MCM2, AT2G01023, NPU, AT4G25707, RAD52-1, AT3G27110, CYP76C4, NTL, AT5G21378, AT1G35617, AT1G20110,
ORC3, RUG2, GB1, AT1G16000, RALFL4, ACDO1, CB5-D, AT5G50890, PEX13, AT5G04090, AT1G12450, AT3G57940, RPA70B, AT1G10652, AT4G38890, DPE1, CRK7, PRP39-2, CYP81G1, AT5G36210, AT5G59690, GGPS1, AT2G29060, AT4G16070, AT1G59960,
AT1G31870, AT4G14500, AT5G33806, AT3G23740, AT3G06410, AT1G55000, AT5G03705, AT1G05770, TBL11, AT4G00985, HMGB6, AT1G65160, AT4G18501, AT2G19710, BAM1, AT1G05950, CYP71B32, HAM2, ABCG26, PRS3, MDAR6, THI2.1, BRCC36B, AT1G10490, GRF9,
PP2-A1, delta-ADR, AT2G45860, AT3G09670, AT5G55660, AT3G47530, AT2G48000, AT5G58150, AT1G71500, AT5G58160, AST91, NF-YC13, EXPA1, CYP97A3, NAC014, AT3G12385, EMS1, AT3G43880, SUT4, CSLG1, AT3G10845, MUM4, AT4G13265, EDA12, AT1G23580,
AT4G22290, AT1G30680, AT3G26510, FHY1, AT5G14650, RCE1, AT2G40600, RPA70D, AT2G04031, AT2G36160, AT4G19570, AT4G24880, CYP77A9, AT2G34460, AT5G25640, AT3G11620, AT4G09965, MIR398c, Pol{lambda}, NdhT, AT1G53233, AT1G71760, AT4G02465, LHCB6, AT3G44235,
AT2G45460, CLP2, DGK2, AT1G22410, AT3G14710, AAC2, AT1G62978, AT1G61780, RABG3A, AT1G03220, AT2G43160, AT3G27630, AT3G15220, AT1G61790, AT4G22980, AT4G37895, SK16, ABCG41, AT4G19180, ERO2, AT3G47020, AT5G22280, AT3G14250, BSK10, AT2G42750,
AT5G55670, XPO1A, AT5G15340, AT1G16445, AT4G25719, AT5G28590, MAD1, AT1G75710, AT1G22890, AT5G47250, AT1G29700, AT1G79910, AT3G43432, AT3G03852, AT2G39870, AT2G03410, AT4G27530, AT3G47040, AT1G02965, AT5G15040, AT1G55880, NVL, AT3G48540, AT4G24320, AT5G55550,
AT2G20250, MCM8, ATH9, AT1G65150, IGMT1, AT5G58450, AT2G20110, AT5G37450, AT1G74860, AT5G03330, AT3G48490, AT2G20400, OTP84, AT4G34540, AT5G53240, TIN1, MSI2, TOM22-I, AT5G63640, AT1G75590, AT4G25550, AT5G59400, PRA1.E, AT3G01705, AT5G61865,
AT5G44900, TAF5, AT4G38215, PRK2A, AT3G02242, AT4G31570, AT3G60560, UVR3, AT5G51270, AT5G22760, AT3G10760, AT3G58580, TRM82, AT4G22860, SPX2, AT1G10100, AT3G12170, LCR44, AT5G23690, AT1G65760, AT4G21770, SIR, AT4G01270, AT5G13260, CYP77A4,
AT2G40400, AT3G14740, AT5G25415, AT1G52420, AT3G06880, AT4G15715, BUG22, TRFL9, AT4G01020, SAUR26, AT2G46060, AT3G23325, AT5G60240, AT2G18162, AT2G38710, AT2G36150, AT2G36300, RAD51D, RS27A, CPK22, ELO3, AT1G77746, UGT75B1, AGP15, AT4G34150,
AT3G55760, AT3G57440, AT1G71200, GTE3, AT5G17010, CFM2, AT3G04855, AT2G38380, AT1G31319, AT4G08345, AT1G40390, AT2G28970, Mik, AT2G07758, AT5G57410, ACR8, RIE1, AT5G60090, AT5G26830, AT1G08400, PP2AA3, AT5G20180, CALS1, AT5G07152, GONST2,
AT4G33760, AT4G28005, DOT4, AT1G24160, AT1G61280, AT3G43750, RNS3, MAT3, AT3G43148, AHP2, TSO2, AT3G52630, GH9B6, PMM, PSF1, PSAF, AT1G55625, PUT5, PTAC12, AT3G11950, RBOHB, MAP65-5, CYCA3;2, AT3G21140, RABH1c,
AT5G18245, WNK3, AT2G47310, XIA, PROPEP4, DUF2, SHV2, AT2G43300, GSTU16, AT1G03960, AT5G35753, AT5G52960, AT1G31620, AT2G46040, AT1G20720, DPB2, STP7, AT1G09400, BT4, AT3G61105, AT2G21237, IPT6, AT4G26965, HEXO3, ZW18,
AT5G17590, AT1G03540, RAD52-2, RBR1, MMT, HO3, AT3G04970, SLP3, AT4G30350, AT1G31760, AT1G54410, AT4G29020, PTAC6, NET4A, QWRF9, AT5G26749, AT4G03590, AT4G08874, PFD3, LAX3, RHL2, JAZ8, AT4G13170, AT5G50060, AT1G65120,
AT5G20045, EMF1, SCAMP4, AT3G54100, AT5G33355, AT5G07570, SmD3, AT5G36228, AT5G64710, CAX9, ENODL2, AT2G47830, AT4G38825, AT5G64790, CER4, ROH1, AT5G13310, AT2G32040, RTFL17, AT1G44010, AT4G05136, DDB2, AT1G52130, AGL43, AT3G26380,
AT4G13130, AT2G17580, RHS18, CLE40, AT2G47410, AT4G09970, AT5G05320, AT4G01935, AT3G15520, GLR5, AT4G16475, EXL6, FRS3, AT1G68850, AT3G57930, MIR405d, AT5G62200, SRG3, NAC032, PDE312, AT4G32760, AT3G19480, AT1G34770, AT4G29400, PKT4,
PLDEPSILON, TIP5;1, AT3G61170, MIR405b, BRCA1, AT3G06520, AT5G09800, AT1G78265, UGT76C2, AT3G32130, CYP712A2, AT1G75150, AT3G04480, AGL56, AT5G27890, AT2G14700, AT5G39390, AT1G77890, AT3G06570, AT1G06550, TGH, AT5G46325, AT3G58600, RBP-DR1, BIP3,
LOG8, VLN1, F2KP, AT5G02830, AT2G45161, AT2G47200, NF-YA1, AT1G36050, AT1G16870, AT1G18420, AT3G47070, THI2.2, AT1G03106, RLP11, AT5G02280, AT2G20635, FAS1, AT4G27810, ACR3, ABCI20, AT2G24970, AT1G51410, AT1G15260, AT3G51150, AT4G27790,
SQP2, AT1G52640, FPS1, AT4G39235, SDG14, TIP2;3, AT1G78620, AT5G18720, AT5G25750, LBD4, SNI1, AT1G18485, PREP2, GSL09, AT5G39530, PHB7, AT2G32970, HSC70-1, AT2G43386, AT2G37820, AXL, AT5G56900, AT1G32360, AT3G07580, AT5G55410,
AT4G19110, AT5G20225, FBX2, AT1G43145, AT4G39300, AT5G47260, AT4G38700, AT5G35320, XPL1, AT3G60260, IMPA-4, CPK33, AT3G10915, GEM, AT1G25400, ATDUF1, AT1G11020, AT3G19085, AT3G61260, AT2G37810, LCD1, AT5G50915, AT3G27120, SCRL15, HYH,
AT4G23090, AT3G20490, AT5G66770, AT5G60030, AT1G80133, NSN1, FDM3, AT5G37940, AT4G24860, PRA7, ATXR6, PAR1, bZIP2, OSB3, PLS, AT1G80580, AT2G42780, NAC020, AT5G10460, AT1G55265, MIR390b, RSW3, CPN10, AT2G23940, AT5G22140,
ZYP1a, AT3G15240, AGD7, BRCA2B, TBL34, AT2G06040, AT3G24715, AT2G44580, VLN2, AT5G54240, PHOS32, AT3G06340, AT2G41082, KNAT4, AT5G36130, POP4, NIP2;1, AT3G01202, ANK, AT1G28760, AT2G43375, MKP2, ARL1, AT3G60480, AT5G26180,
OASA2, TIL1, SDG2, AT5G03120, AT2G42510, AT1G23300, AT4G35380, AT5G65533, BAM6, NAF1, AT2G37975, AT2G04420, HAOX1, AT5G19960, 4CL1, AT3G45570, AT2G33847, ACR11, AT1G18170, PKR2, AT5G45840, AT1G49100, MPK2, AT2G45820, AT4G18422,
MLP329, AT3G50420, AT2G33550, AT3G57380, ERO1, HSP70, AT5G50880, AT4G12917, LBD29, DTA2, Cpn60beta2, AT3G07568, AT5G11310, ULP1B, AT4G35910, AT4G17020, AT1G18415, AT5G15480, WEE1, AT1G76740, SNOR105, GAMMA-TIP, AT3G53490, AT4G01230, AT5G05880,
AT1G58310, PGSIP5, AT2G27560, EMB2369, AT5G63300, AT3G08636, AT1G79720, AT3G08810, SCAMP3, AT3G43833, AT5G63830, ESE2, AT1G07747, ATJ6, DEG2, AT2G39795, ACC2, AT5G05370, AT2G23960, AT3G50550, AT2G04620, AT5G42370, AT5G20170, AT1G10585, GGH1,
AT2G08986, AT4G19890, AT5G66830, AT1G52650, PYL7, AT1G80940, AT1G61910, SPDS2, AT5G53050, SAH7, AT3G10320, LURE1.3, AT5G26850, MLO15, AT5G19570, AT3G21465, AT5G66120, SLP1, AT3G05905, AT1G49640, TOPP4, AT3G18350, AT5G66980, AT5G52495, AT2G46915,
AT3G27640, AT4G05553, AT5G27490, FBS4, HB22, AT2G40820, AT1G73160, AT5G53540, AT5G02220, AT4G10630, CDC45, TRM9, AT1G11010, ATMIN7, SNAP30, AT1G03890, AT2G27570, AT4G11680, NAC089, AT1G49952, CPL3, AT1G19210, AT3G11745, AT1G55525, AT3G21475,
RAD51C, RBP47C', HSD5, AT5G59395, AT2G41400, AT5G02350, PIRL8, MSH6, ACR7, UMAMIT41, ATCSLC08, AT2G26120, CLC-E, APC8, PETE1, TIP2;2, emb1796, CLV1, AT3G52742, AT1G79510, AT3G59230, AT3G01860, MCM3, IAA14, AT4G32130,
AT4G30780, LAC12, SEP3, RECQI1, AT5G14600, MCT2, AT3G50040, AT4G14970, AT1G44050, ARF17, TIFY8, AT5G58330, 4CL5, AT3G06830, AT2G07215, AT5G60840, AT1G53780, AT3G01142, CEL5, AT3G51950, RAD9, AT3G61100, AT3G57740, AT1G75400, AT4G17720,
AT1G26530, AT1G20100, SK18, ABI5, AT1G44920, AT3G60370, AT2G17305, AT2G33760, AT2G06000, AT1G73850, AT2G14247, ACO2, UMAMIT16-psi, AT1G09870, AT2G01920, AT1G20500, AT5G59830, AKR2, BAC2, NKS1, AT1G74370, AT4G16470, AT1G71470, AHP1, AT3G55735,
GK-1, AT3G47580, AT1G17230, EXPA9, AT4G35150, AT1G17090, AT4G08351, PKP-BETA1, TIR1, AT2G05230, BCB, AT1G07700, Tic20-II, GATA23, ASG5, MSH1, AT3G20300, AT2G22720, AT1G47530, AT1G79060, TIL2, PUMP1, AT1G10020, AT2G20362, AT1G14960,
PAS2, ADT6, UGT76C1, AT1G18830, AT3G28925, PRP39, AT5G38830, AT1G80720, AT1G79950, MCM5, WLIM2a, AT1G27170, ARLA1C, AT1G80325, ETG1, AT5G63290, PSAE-1, AT3G09990, ZR3, AT1G01130, AT5G58340, MIR399b, AT3G53850, AT5G10390, AT5G40100,
AT1G01930, AT5G59960, AT1G23510, EMB2761, ATERDJ3A, BRG2, BPC4, AT5G64380, AT3G49190, MVD1, AT1G21950, AT5G05795, APX2, AT2G33780, AT5G10340, AT3G60200, FHIT, CAX7, AT2G14910, AT1G44820, AT5G04160, ANNAT7, AT1G60760, RFC3, AT3G19790,
AT1G68860, AT3G04485, AT4G19112, AT4G28068, EMB1968, AT3G52100, AT4G36190, IM, AT1G71210, AT4G39230, AT5G14540, SYN1, CDS5, AT4G39760, AT2G26370, AT1G55340, MIR852, AT2G07521, ASP2, AT2G18240, AT1G21323, FAS2, MORF9, AT1G54420, AT3G13700,
AT5G10455, AT4G24231, bZIP48, MCM6, CYP702A5, SCAR4, AT1G53290, AT3G25099, AT4G17270, EMB175, AT3G01130, AT5G51840, AT2G43110, AT5G44230, AT3G16990, AT4G09630, CB5-E, AT4G36180, AT3G53580, AT5G38680, AT1G05410, AT3G29300, AT4G32440, AAE5, AT5G16880,
AT5G09910, AT1G08390, FAF2, AT1G65570, AT1G09130, PMEI1, SPCH, CAM2, RCI2B, SHH2, AT4G26542, AT5G64730, AT5G24190, ATA1, EMB2786, AT5G09976, AT2G46535, ORA47, AT3G57020, UCL1, MYB33, AT3G60440, AT3G13223, AT-IE, AT1G54280,
AT5G23820, SLD5, SMU1, MSI3, AT1G19880, AT5G03710, RGF9, AT3G25870, AT4G38200, AT5G09390, RNEE/G, AT1G17340, AT5G11840, AT1G03570, GPAT6, AT3G06770, AT2G38630, LON2, AT3G10840, AT2G43865, AT2G40990, RIN3, WRKY66, PRL1, AT4G28070,
AT1G03910, AT3G62900, AT5G04080, AT3G47540, AT1G11380, MYB12, AT4G18030, AT3G28956, ABAP1, DUT1, AT1G69587, AT3G25990, BT2, AT1G56180, AT3G62500, ARP9, MIOX1, Tic62, HTA6, PAB6, AT1G18270, AT5G01230, AT2G32630, CDKD1;3, ASY3,
AT3G12290, RHA3B, TSC10B, MET1, AT1G22850, AT1G23850, AT5G02570, AT2G39260, AT5G22788, MCM4, PANB2, NPX1, AT4G08230, SKOR, AT5G64541, RL3, AT5G46840, AT3G01325, AT5G26673, AT5G21222, AT2G20950, IQD1, AT3G44710, PLP9, NATA1,
NDC1, ORC1B, SFH3, U49.1, AT5G38370, EMB975, AT4G14120, RABA4D, G3Pp5, PRF4, AT1G46696, PSF2, RABH1a, AT3G22421, MYB24, AL4, AT1G04590, AT2G34400, AT1G04670, AT1G11710, AT2G37470, AT5G07380, FAB1, AT2G43230, VIM1,
AT4G10950, CIB1, AT1G33940, UGT73C2, AT3G23850, EMB1865, AT1G26815, AT5G18700, RIP3, AT1G18820, AT1G63950, AT1G55890, PGLP2, ORC2, TIP, CLE1, AT3G03847, HB1, CTF7, AT5G05180, HDG9, AT5G52950, AT3G01890, NRPC1, AT4G31895,
AT2G43780, NIC2, AT3G50430, UCNL, REV1, EDA6, NAC045, AT5G12350, GLCAK, AT1G78760, AT5G65540, AT5G59860, AT1G36100, AT3G43340, YCF37, ROPGEF13, AT2G31345, SHY2, AT3G58550, AT1G25420, AT1G63290, AT4G29950, AT2G33430, AT1G48360, AT3G26115,
DWF5, AT2G26690, RLP5, HTA11, AT5G32017, AT5G02815, AT5G15940, AT1G04830, AT3G60340, EXO70B2, UPS2, GCT, OPR1, AT4G28990, AT3G59830, AT1G55928, AT3G10415, MSH4, AT3G15610, AT2G37980, PSRP5, OLEO1, AT4G21950, UEV1D-4, AtIPCS1,
RAD5, AT5G17250, AT5G50030, AT3G15111, AT1G01940, AT3G56500, AT3G57370, TOP1ALPHA, AT3G16565, BBX32, ATIM, AT4G14360, HTB4, AT2G39865, RR10, AT1G55675, ATL8, AT5G43245, CYCA3;4, AT1G59950, AT3G31900, ADF8, AT4G03340, AT3G01516, CCD7,
RALFL24, AT2G42720, AT2G20920, AT3G27050, AT1G59850, SAMBA, AT4G12640, AT1G28780, EXPA18, FANCM, MIR390a, AT3G13224, PDE340, AT1G74929, AT3G50808, AT4G23390, EBS1, AT4G36560, ZIFL2, HGPT, AT4G32605, AT1G57770, AT3G53220, AT1G22000, CCMH,
AT1G05380, AT1G51830, AT1G32780, PMS1, AT2G32750, AT1G01115, AT3G14452, AT3G24710, RAN1, AT1G11550, AT4G26600, FH, CYP76C2, AT4G32750, AT3G06665, ARP, AT4G16465, AT5G55220, AT1G48770, AT3G19650, AT1G03810, AT4G20325, AT1G33120, AT5G23680, AT1G21960,
IPT9, AT2G34800, AT3G51560, ORC1A, AT5G10010, AT2G06845, AT3G48620, AT3G47170, AT3G23020, U2.5, AT4G02900, AT3G07400, GAMMA CAL1, LIG1, AT4G18950, SUFE2, AT1G26890, AT3G27290, MAF5, PUP9, CYP71A21, AT1G73600, POLA3, AT1G02770, CHX9,
AT2G17710, AT4G32920, AT3G15870, sks3, SMP2, PIA1, AT1G26220, FEY, AT2G04830, AT3G12970, AT3G58770, PRR7, AT5G24340, AT3G09680, AT5G46170, AT-HF, AT4G08691, TPR15, AT1G05780, GCN2, AT3G21480, PTAC2, AT5G15815, AT5G11700, AT3G06640,
AT5G18740, SOG1, AT5G23470, GH9B1, GH9B16, SCO2, NP1, AT1G53705, AT3G17998, AT3G28580, ZYP1b, PPa2, AT1G07119, AT1G73770, AT1G62850, VAB2, PSAD-2, AT5G15570, AT1G19110, XBAT31, AT3G07910, AT5G65100, AT5G25790, AT1G71460, AT4G15070,
AT4G15160, PIPK10, EXPA4, AT1G64065, AT2G22241, ATS1, HTB9, AT5G47350, AT1G42960, FTA, AT1G67670, AT5G55970, AT1G71490, GATA15, AT5G66970, UCN, AT1G80930, RAP2.1, AT3G58540, AT1G03720, MLO5, RPL23AB, EXPA6, AT5G19720, AT4G08330,
AT4G02820, PSAE-2, AT1G14130, AT5G03920, AT3G15115, AT4G01090, LPAT3, CYP71A18, RAD4, AT3G01430, AT1G68730, AT5G59990, AT5G27889, AT3G09310, PRA1.F4, AT1G14650, XDH1, AT4G32390, AT5G27230, AT1G04150, ISI1, AT1G15250, AT2G01020, AT3G21570, AT1G74470,
AT1G66660, AT2G06002, AT5G06730, PORA, AT4G14900, CGL1, AT2G41225, AT5G63620, SK20, AT5G18710, AT4G20790, KCO6, DAN1, AT3G23270, AT1G03070, GLA1, ARC5, PFS2, AT3G22510, NUP155, AT4G18692, XIC, AT5G64820, AT1G70630, EXPA24,
REV3, CYCA3;1, AT2G15420, AT5G50900, ARI14, AT1G76140, AT1G62120, AT4G14490, SPPA, XIE, MEMB11, AT1G06540, ARAD2, AT3G29800, AT1G64150, AT4G39560, BPM1, AT1G27050, AT1G18410, AT1G09360, AT1G56130, CaS, p24delta5, AT5G42950, GRP20,
AT1G73940, AT2G10965, AE7, HAT14, AT1G48580, AT2G16510, DPL1, AT1G04090, AT3G24330, AT5G48320, AT3G52565, LCR66, AT2G29605, AT1G70220, LBA1, PUP16, MAC5B, ADC2, RNR1, SEC1B, PSBQA, AT3G47080, AT1G67635, AT5G43490, AT4G23860,
CEV1, HCF208, AT4G32272, AT1G58410, CYCD3;3, AT5G08630, AT1G74088, AT3G17670, AT1G22870, NRPB11, AT3G54070, AT3G59540, PCK2, AT4G32700, AT5G09975, AT2G31271, COR314-TM2, KOM, Tic22-III, EC1.5, AT2G23755, ESP1, AT4G30650, AT3G54390, AT1G77570,
AT3G46950, UNE17, AT4G34170, AT5G58280, AT1G58248, LCR40, SBH2, BZO2H1, CRF3, Erv1, SUS2, AT4G32110, EDS5, ARAD1, AT2G33520, AT2G43700, AT4G08800, AT4G00980, AT1G58590, CIPK9, AT5G07610, AT1G72950, AT1G80250, AT5G16100, WRKY11,
ERF10, AT1G04780, MES18, AT4G09100, AT4G29770, HAF2, AT1G10730, AT5G63500, RECQSIM, AT5G28615, AT5G55690, AT2G38590, NUDT9, AT1G15825, NARA5, SFC, BBC1, AT1G21320, ADS4, AT5G40670, AT3G26720, AT3G21352, RPT5B, AT5G16110, AT2G46050,
PANK1, AT2G24617, AT4G17486, AT1G77800, AT1G28790, EXO70D1, emb1974, AT2G47850, PCNA2, AT1G22860, FER2, AT2G42020, AT5G60530, AT4G06536, AT4G03250, AT1G09410, UBC9, AT2G03390, HMGB3, AT5G64590, AT4G13710, AT2G44930, AT1G50691, CRF6, AT5G26848,
AT5G56910, POLH, AT3G18500, RECQ4B, OMTF3, LPA2, GSL11, AT5G42640, AT5G36300, DHS, AT5G59850, AT3G51130, KT2/3, HCF244, AT1G21150, SBP1, DBE1, AT1G20480, AUR1, DRG1, MIPS1, AT5G40320, AT2G02061, RRP41, AT1G80620,
AT1G22750, EMB2107, AT3G42050, AT3G52570, DUF6, P5CS1, LAX1, AT5G41860, AT1G08170, CDT1A, SARK, AT1G24200, IBS1, AT5G05790, UGT85A4, PRP40C, CYCJ18, P5CS2, AT1G50575, AT4G13270, AT2G42770, AT4G18740, BZIP49, YLS9, AT5G40660,
AT3G01850, AT1G11560, AT3G62499, AT1G13350, AT1G43020, AGP3, TET7, AT4G36230, AT3G57790, AT3G25790, AT5G19300, PrfB3, EMB2744, CRK8, AT3G48210, AT5G44300, ATN, CYCB2;1, AT4G03230, AT4G34412, AT1G31790, AT1G70720, RALFL6, AT1G28510, AT1G10770,
HTA9, AT5G44306, AT3G02670, AT3G12260, AT2G11852, AT3G22290, AT1G64920, GLIP5, FLS6, ECT2, AMR1, AT4G15520, AT3G03160, AT5G22400, DAC, AT5G38930, AT5G07090, AT1G80040, AT5G22070, GIP1, AT5G67488, CHX6B, AT2G04410, PUB49, AT5G65370,
AT5G48595, MPK6, GONST5, AT5G48760, AT5G38220, AT5G49215, FWA, AT2G47210, AT2G16200, AT5G67090, AT3G18230, AT1G15175, SPD1, FC1, MLO4, PHT1;2, AT1G50100, AT5G24593, AT1G71940, AGL90, NTMC2T5.2, AT1G52825, GUN4, GSL03, NRPD1B,
AT3G15860, AT5G10235, AT3G49055, AT5G09380, U12, AT3G29635, AT4G36000, AT3G51190, AT5G45973, AT2G41000, AT2G25370, AT1G04645, ARR9, NCLPP7, PRSL1, PEPR2, COG0212, ARI8, EULS3, AT1G05020, RACK1C_AT, DRS1, NF-YC7, AT4G35940, AT5G64855,
AT1G64800, AT5G65535, AT5G01075, FBW2, AT1G52530, CDKB1;2, AT3G07590, AOP3, AT2G43450, ICME-LIKE1, SNOR108, AT5G50340, AT4G24710, AT5G08780, AT5G64540, UBC32, COP9, PFL, AT5G07850, HOS15, AT4G16141, AT5G51910, AT4G19510, NF-YB13, AT1G11362,
RABC2A, AT4G23030, AT1G09920, NEDD1, AT1G11690, AT1G21610, AT1G26550, AT3G32200, MYBR1, AT5G66540, AT5G24879, ARI15, TDX, FLA16, NPSN13, AT5G22150, AT1G26880, TMAC2, AT5G41870, AT2G45620, AT2G21850, MBF1C, AT5G06770, CRS1, AT5G28295,
AT4G31010, CYP94D1, ICU2, TGA1, DAZ3, AT5G62650, AT2G39620, AT3G07055, AT1G71695, AT5G24206, AT1G16480, AT4G38100, AT5G08220, NBP35, RAD51, AT3G01435, AT2G45870, SCA3, AT2G30550, AT4G17453, AT1G23560, AT5G65980, NF-YC5, AT1G73460, AT1G22420,
UBC31, AT5G65400, MSH7, GLN1;4, AT4G00030, PERK3, AT3G03150, AT5G15030, AT2G04020, AT3G11960, TRM21, CNGC7, AT2G35658, AT3G42660, AT1G06360, LACS4, AT1G75160, AT5G16680, AT1G56610, AT5G40316, CYP77A6, ILL3, AT1G73950, PRMT3, HRS1,
AT1G73760, ILA, AT1G80230, AT1G03400, AUG4, RTFL9, POLA2, AT3G60490, AT5G08770, AT5G14150, AT3G52900, TRANS11, PRA1.B3, EDA36, AT5G55210, AT5G14860, AT5G08750, AT3G46340, AT4G10890, AT5G59900, BGLU43, AT1G18090, CW14, TIP3;1, AT5G21050,
OTP87, AT5G27300, AP4.3A, AT1G28815, AGL39, SHL1, AT1G19230, AT3G11380, PROPEP3, ARPC1A, AT1G56140, VAP27-1, RBL13, AT1G24310, AT2G21580, AT3G27130, AT1G12440, AT4G19420, MAF4, HMA1, FLS4, CPFTSY, ARP5, AT1G50020, AT1G11300,
FLS1, AT1G74610, PFA-DSP4, AT1G16489, UBC27, AT3G01572, AT3G50130, AT3G45020, AT3G19800, AT3G01360, AT5G19070, PTEN1, MIPS2, AT1G69800, AT3G45460, AT5G55900, XXT5, AT1G77770, AT1G09995, AT1G76960, BRS1, AT2G23148, AT4G22217, emb1473, AT1G16022,
LEC2, cPT4, CLUB, AT1G78280, BGLU13, BPG2, AT3G14600, HTR11, AT5G33421, NAC070, TOC34, AT1G15830, AT5G18230, PAP2, ACD11, AT5G49500, AT1G19480, AT2G26511, PDF1.4, AT1G77550, AT3G23700, TBL10, IGPD, PK3, CAF1,
AT3G09750, AT4G18255, AT5G10370, PIP1;5, AT3G45110, AT5G47610, AT1G22270, AT4G38760, MRB1, CYCD5;1, PRMT4A, UBC25, AT3G28820, PP2A-3, AT5G46320, AT2G15260, AT1G17150, AT3G30849, AT4G39550, PGY2

Regulon: E2FA binding targets
Family: E2FDP
GEO sample: GSM1925283
